Phenprocoumon Action Pathway
Homo sapiens, PathWhiz, Enrichment Map gene sets

Identifier: PW000314

Genes (20):
- COL1A1 (collagen type I alpha 1 chain)
- F10 (coagulation factor X)
- F11 (coagulation factor XI)
- F12 (coagulation factor XII)
- F13A1 (coagulation factor XIII A chain)
- F13B (coagulation factor XIII B chain)
- F2 (coagulation factor II, thrombin)
- F3 (coagulation factor III, tissue factor)
- F5 (coagulation factor V)
- F7 (coagulation factor VII)
- F8 (coagulation factor VIII)
- F9 (coagulation factor IX)
- FGA (fibrinogen alpha chain)
- FGB (fibrinogen beta chain)
- FGG (fibrinogen gamma chain)
- GGCX (gamma-glutamyl carboxylase)
- KLKB1 (kallikrein B1)
- PLAT (plasminogen activator, tissue type)
- PLG (plasminogen)
- VKORC1 (vitamin K epoxide reductase complex subunit 1)
